detection of mechanical stimulus involved in sensory perception of touch
Danio rerio, ZFIN single-gene phenotypes, by affected structure or process

The series of events involved in the perception of touch in which a mechanical stimulus is received and converted into a molecular signal.

Identifier: GO:0050976
Synonyms: perception of touch, detection of mechanical stimulus; perception of touch, sensory detection of mechanical stimulus; perception of touch, sensory transduction of mechanical stimulus; sensory detection of mechanical stimulus during perception of touch; sensory transduction of mechanical stimulus during perception of touch; tactition, sensory detection of mechanical stimulus
Parent terms: is a detection of mechanical stimulus involved in sensory perception; part of sensory perception of touch
Aspect: biological process

Genes whose perturbation gives this phenotype (4):
- tou: (disrupted) tou<mi173/mi173>; rw0145Tg ZDB-PUB-100719-60
- pigu (phosphatidylinositol glycan anchor biosynthesis, class U): (arrested) pigu<mi310/mi310> ZDB-PUB-100420-35; (arrested) rw011aTg + MO1-pigu ZDB-PUB-100420-35
- pigk (phosphatidylinositol glycan anchor biosynthesis, class K): (arrested) rw011aTg + MO1-pigk ZDB-PUB-100420-35; (arrested) pigk<tt261/tt261> ZDB-PUB-150703-15
- gne (glucosamine (UDP-N-acetyl)-2-epimerase/N-acetylmannosamine kinase): (decreased process quality) gne<rm4/rm4> ZDB-PUB-221115-3
